# TG(15:0/20:3(5Z,8Z,11Z)/18:4(6Z,9Z,12Z,15Z))

Organism: Homo sapiens
Source: Harmonizome dataset HMDB Metabolites of Enzymes
Set type: metabolite
Association: protein-metabolite associations by manual literature curation
Measurement: association by literature curation

Genes (34):
MOGAT3 CD36 DGAT1 LIPF MTTP PNLIPRP2 MOGAT1 PNLIPRP1 PLB1 PNPLA3 CPT1B APOA5 LPL CPT1A P4HB APOB APOC3 PNLIP APOE DGAT2 CETP SLC27A1 APOA4 CES1 LIPE
LIPC LIPA APOA1 CPT2 MGLL MOGAT2 PNPLA4 LIPG CEL

Link: http://www.hmdb.ca/metabolites/HMDB43331
